GO term: sensory perception of sound
Species: Danio rerio
Database: Gene Ontology annotations
Description: The series of events required for an organism to receive an auditory stimulus, convert it to a molecular signal, and recognize and characterize the signal. Sonic stimuli are detected in the form of vibrations and are processed to form a sound.
Identifier: GO:0007605
Synonyms: hearing; perception of sound
Parent terms: is a sensory perception of mechanical stimulus
Child terms with annotated genes: detection of mechanical stimulus involved in sensory perception of sound (8)
Aspect: biological process
Evidence codes: IBA biological aspect of ancestor; IDA direct assay; IEA electronic annotation; IGI genetic interaction; IMP mutant phenotype; ISS sequence or structural similarity

Genes annotated directly (15):
- slc44a1a (solute carrier family 44 member 1a): acts upstream of or within, IMP PMID:28013291
- adcy1b (adenylate cyclase 1b): acts upstream of or within, IMP PMID:24482543
- otos (otospiralin): involved in, IEA; IBA
- get1 (guided entry of tail-anchored proteins factor 1): acts upstream of or within, IDA PMID:27458190; IMP PMID:27458190
- slc26a2 (solute carrier family 26 member 2): acts upstream of or within, IMP PMID:26375458
- cldn7b (claudin 7b): acts upstream of or within, IMP PMID:28834538
- atp2b1a (ATPase plasma membrane Ca2+ transporting 1a): acts upstream of or within, IMP PMID:21084119
- ripor2 (RHO family interacting cell polarization regulator 2): acts upstream of or within, IMP PMID:24958875
- otofa (otoferlin a): acts upstream of or within, IDA PMID:27458190 | involved in, IBA
- lrp5 (low density lipoprotein receptor-related protein 5): acts upstream of or within, IMP PMID:28677207
- otogl (otogelin-like): acts upstream of or within, IMP PMID:23122586
- pkhd1l1.2 (PKHD1 like 1, tandem duplicate 2): acts upstream of or within, IGI with ZFIN:ZDB-GENO-240924-7 PMID:36960824
- pkhd1l1.1 (PKHD1 like 1, tandem duplicate 1): acts upstream of or within, IGI with ZFIN:ZDB-GENO-240924-7 PMID:36960824
- spns2 (SPNS lysolipid transporter 2, sphingosine-1-phosphate): involved in, ISS
- dcdc2b (doublecortin domain containing 2B): acts upstream of or within, IMP PMID:25601850

Genes annotated directly: involved in, IEA (14):
- cdc14aa (cell division cycle 14Aa)
- cdc14ab (cell division cycle 14Ab)
- cdc14b (cell division cycle 14B)
- clrn2 (clarin 2)
- clrn3 (clarin 3)
- grxcr1a (glutaredoxin and cysteine rich domain containing 1 a)
- grxcr1b (glutaredoxin and cysteine rich domain containing 1 b)
- myo3a (myosin IIIA)
- myo7aa (myosin VIIAa)
- myo7ab (myosin VIIAb)
- otos2 (otospiralin 2)
- pcdh15a (protocadherin-related 15a)
- pcdh15b (protocadherin-related 15b)
- ush1ga (Usher syndrome 1Ga (autosomal recessive))

Genes annotated directly: involved in, IBA (11):
- adgrv1 (adhesion G protein-coupled receptor V1)
- ankrd24 (ankyrin repeat domain 24)
- cabp2a (calcium binding protein 2a)
- coch (coagulation factor C homolog, cochlin (Limulus polyphemus))
- lhfpl3 (LHFPL tetraspan subfamily member 3)
- lhfpl4b (LHFPL tetraspan subfamily member 4b)
- lhfpl5a (LHFPL tetraspan subfamily member 5a)
- lhfpl5b (LHFPL tetraspan subfamily member 5b)
- pdzd7b (PDZ domain containing 7b)
- tmprss3a (transmembrane serine protease 3a)
- usp53b (ubiquitin specific peptidase 53b)

Further genes annotated to more specific terms (7):
tmc1, tmc2a, tmem132e, chrna10a, cdh16, tmc2b, chrna10b
